rno05223 Non small cell lung cancer
Rattus norvegicus, miEAA, miRWalk Pathways mature

microRNAs (14):
rno-miR-133a-3p rno-miR-15a-5p rno-miR-16-5p rno-miR-27a-3p rno-miR-27b-3p rno-miR-290 rno-miR-30a-5p rno-miR-30b-5p rno-miR-30c-5p rno-miR-30d-5p rno-miR-30e-5p rno-miR-322-5p rno-miR-34a-5p rno-miR-384-5p
